hsa-miR-4703-5p
Homo sapiens, Harmonizome dataset TargetScan Predicted Nonconserved microRNA Targets

Link: http://www.targetscan.org/cgi-bin/targetscan/vert_70/targetscan.cgi?mirg=hsa-miR-4703-5p
Set type: microRNA
Association: target gene-microRNA associations predicted using nonconserved miRNA seed sequences
Measurement: association by computational motif search

Genes (326):
TRIM43, TCEAL9, LARP1B, TMIGD1, TNFSF4, GCG, B3GALT2, NRG1, IL17RB, ZFAND1, ERAP1, TRIM43B, MRPS30, NEK1, IL2RA, ADAM28, UGT8, INTU, PCDHB14, OTOGL, ASPH, SLC1A1, PCDHA9, GPATCH11, ZNF2,
ANKLE2, DNAJC28, DIP2C, FSIP1, RPAP3, NDNF, ZNF425, MGAT2, POPDC3, TNFRSF19, NR2F2, WSB1, HIGD1A, C9orf72, CIP2A, ZIC4, ZNF804A, NHLH1, COX15, PHIP, RAPGEF6, IREB2, BHMT, DNAJA4, CCDC190,
PPIL4, TLR8, HNF4G, STAMBP, HSPA4L, CDK15, FCRL1, RNF125, CALHM6, PDP1, THAP1, RSPO2, TRAM1, STEAP2, PPP2CA, DNHD1, ZNF420, LY75-CD302, SLC20A1, ANXA2R, IL22, ZNF264, MARCKS, CD302, SCOC,
ABCA8, SEC23B, ZBTB26, DOK6, DCAF12, KLHL1, DOCK11, AVPR1A, TGDS, PHETA2, KDM4D, AMMECR1, CXCL16, ZW10, SHISAL2B, POLR3G, SUV39H2, TCF24, PLEKHA5, NIP7, SYAP1, C15orf40, ING3, FAM135A, ZNF470,
TP53TG3B, TP53TG3, CALCA, DENND10, PPA1, GMFB, MOB1A, MTRF1L, PDE6C, PIGW, SLCO3A1, LOC100130451, SLC25A14, DUXA, CLIP4, MSR1, EPHA6, SRSF8, NTN4, ZSCAN20, GNGT1, TTPA, ACTR2, PPIL6, ABCC9,
GANAB, CD36, IBSP, ZNF793, YIPF5, MBD2, CAVIN2, CDH13, PDGFD, VDAC1, RO60, DDX42, GPA33, LUZP2, PRH2, RNF138, C14orf39, PCDHB6, ZNF567, ZNF529, CEP162, GFRAL, IKZF4, AMIGO3, PIP5K1B,
TMEM106B, NCAPG2, CDCA7, SAXO6, NWD1, RB1, TNFRSF11B, SERINC1, EHF, KIF21A, BBIP1, RECQL, OR2L13, DISC1, UBLCP1, SLC35F1, TMEM218, PPP2R5C, ZNF146, PITPNB, RASD1, SEC13, WARS2, CXCR4, RNF166,
GLIPR1L1, NAIP, GADL1, LSM8, ZNF200, ZNF547, GFM2, NIPSNAP3B, XRN2, CFHR4, TMEM26, COL10A1, KIAA0319, NR3C2, SLC39A6, NLRP9, SPATA22, FSTL3, IFRD1, HTR4, SCD, ST6GAL1, YY1AP1, CCDC179, DENND4A,
GPM6B, HTR2C, CALCRL, MYF5, IGF2BP1, PAPOLG, SEMA3E, MAGEB18, TUT7, CNN3, THAP12, PUS3, PAFAH1B1, CFHR3, PTAR1, GABPB1, ZIC3, ETV3L, SERPINB9, TNFSF9, PXYLP1, DCTN4, KCNV1, MIS18BP1, ZNF441,
FNBP1L, MPRIP, TOGARAM1, NPR3, RANBP6, STAU2, JRK, PCSK6, FAM13C, PTPRC, EFCAB5, TMEM67, NADK2, SELENOP, RTRAF, STAMBPL1, CH25H, DCAF17, SLC9C1, ADAT1, CATSPERT, ICAM5, SLC10A4, ZPBP2, FNDC3A,
ATG4C, CCDC102B, TTC33, ADGRF5, ABCD2, ZMYM4, LPAR4, ZNF800, NBEAL1, ADD3, FAM241A, SLC35F5, PDC, SNX5, MME, SNX18, TOMM34, CEP55, SLC71A1, GRIA4, HTR1F, ENTPD3, SH3GL2, OTUD6B, SLC7A2,
SLCO2B1, CREBRF, CD44, CD46, EIF2S1, KIAA1217, ZNF776, ABCA1, IGSF11, TOMM20, SNRNP40, TMED7, CDC50B, CD59, C1orf185, RASGEF1A, GLRX5, TBC1D4, HCRTR2, SKA3, BHLHE40, PRTG, ABI1, PARP8, GNG11,
SULT2A1, F2RL2, SYNE2, LEPROT, MAD2L1, GBP5, MS4A7, PHF3, FLRT3, GP6, MAN1A2, NR2C1, ECHDC1, CR1, TPX2, MUC21, FAM228B, EFR3A, FUT5, TBCC, TAF1, APRG1, FLVCR2, SLC13A1, MGME1,
TCHH
